Organism: Rattus norvegicus
Source: Gene Ontology annotations
Aspect: biological process
Evidence codes: IEA electronic annotation; ISO sequence orthology

Genes annotated directly (1):
- Appl2 (adaptor protein, phosphotyrosine interacting with PH domain and leucine zipper 2): involved in, IEA; ISO

GO term: positive regulation of Fc-gamma receptor signaling pathway involved in phagocytosis
Any process that activates or increases the frequency, rate or extent of Fc-gamma receptor signaling pathway involved in phagocytosis.
Identifier: GO:1905451
Synonyms: positive regulation of Fc gamma receptor-dependent phagocytosis; positive regulation of Fc-gamma receptor signalling pathway involved in phagocytosis; positive regulation of Fcgamma receptor-mediated phagocytosis; positive regulation of IgG-mediated phagocytosis; up regulation of Fc gamma receptor-dependent phagocytosis; up regulation of Fc-gamma receptor signaling pathway involved in phagocytosis
Parent terms: is a positive regulation of phagocytosis; is a positive regulation of Fc receptor mediated stimulatory signaling pathway
Regulates: positively regulates Fc-gamma receptor signaling pathway involved in phagocytosis
